Organism: Xenopus laevis
Source: Xenbase phenotype annotations

Genes whose perturbation gives this phenotype (2):
- celf1.L (CUGBP Elav-like family member 1 L homeolog): morpholino injection PMID:27144987
- celf1.S (CUGBP Elav-like family member 1 S homeolog): morpholino injection PMID:27144987

Phenotype: abnormally decreased number of proepicardium
The presence of a reduced number of proepicardium.
Identifier: XPO:0131220
Synonyms: Reduced number of proepicardium
